# protein serine/threonine/tyrosine kinase activity

Organism: Drosophila melanogaster
Source: Gene Ontology annotations
Aspect: molecular function
Evidence codes: IBA biological aspect of ancestor; IDA direct assay; IEA electronic annotation; ISS sequence or structural similarity; TAS traceable author statement

Catalysis of the reactions: ATP + a protein serine = ADP + protein serine phosphate; ATP + a protein threonine = ADP + protein threonine phosphate; and ATP + a protein tyrosine = ADP + protein tyrosine phosphate.

Genes annotated directly (8):
- Myt1 (Myt1): enables, IDA PMID:12072468
- Doa (Darkener of apricot): enables, IEA
- Dyrk2 (Dual-specificity tyrosine phosphorylation-regulated kinase 2): enables, IDA (has input Dyrk2) PMID:12786602; IDA PMID:20197545; IEA
- Dyrk3 (Dual-specificity tyrosine phosphorylation-regulated kinase 3): enables, IEA; ISS PMID:20197545
- cdi (center divider): enables, IEA
- mnb (minibrain): enables, IEA
- Mps1 (Monopolar spindle 1): enables, IDA PMID:31913420; IEA; IBA
- hep (hemipterous): enables, TAS

Further genes annotated to more specific terms (3):
lic, Mkk4, Dsor1

Identifier: GO:0004712
Synonyms: dual-specificity kinase activity; dual-specificity protein kinase
Parent terms: is a protein kinase activity
Child terms with annotated genes: MAP kinase kinase activity (4)
